Organism: Homo sapiens
Source: Harmonizome dataset GeneRIF Biological Term Annotations
Set type: biological term
Association: gene-biological term associations from literature-supported statements describing functions of genes
Measurement: association by literature curation

Genes (15):
ARF1, HK1, IMPDH1, NR2E3, PLIN2, PLIN5, PPARA, PRPF3, PRPF31, PRPF8, PRPH2, RHO, RP1, RP2, TOPORS

Gene list: adrp
